Organism: Homo sapiens
Source: Harmonizome dataset DISEASES Text-mining Gene-Disease Association Evidence Scores
Set type: disease
Association: gene-disease associations from automated text-mining of biomedical literature
Measurement: association by text-mining

Genes (8):
- PMP2 (peripheral myelin protein 2)
- PEX19 (peroxisomal biogenesis factor 19)
- MX1 (MX dynamin like GTPase 1)
- TSPO (translocator protein)
- CD4 (CD4 molecule)
- CD19 (CD19 molecule)
- FTL (ferritin light chain)
- FTH1 (ferritin heavy chain 1)

Gene set: encephalitozoonosis
A microsporidiosis that is a zoonotic infectious disease results_in disseminated fungal infection in dogs, cats, hamsters, guinea pigs, rats, mice and humans, has_material_basis_in Encephalitozoon cuniculi, has_material_basis_in Encephalitozoon intestinalis or has_material_basis_in Encephalitozoon hellem. (Human Disease Ontology, DOID_4270)
